Disease: conduct disorder
Species: Caenorhabditis elegans
Database: Alliance of Genome Resources disease annotations
Description: A specific developmental disorder marked by a pattern of repetitive behavior wherein the rights of others or social norms are violated.
Identifier: DOID:12995
Synonyms: behavior disorder; conduct disorders
Parent terms: is a Attention Deficit and Disruptive Behavior Disorders
Evidence codes: IEA electronic annotation

Associated genes (2):
- ser-4 (G-protein coupled receptors family 1 profile domain-containing protein): implicated via orthology, IEA based on HTR1B (Hsa)
- Y94H6A.7 (Low molecular weight phosphotyrosine protein phosphatase): implicated via orthology, IEA based on ACP1 (Hsa)
